Organism: Homo sapiens
Source: Harmonizome dataset GO Biological Process Annotations 2015
Set type: biological process

Genes (63):
- ADAM9 (ADAM metallopeptidase domain 9)
- ADORA1 (adenosine A1 receptor)
- BMP4 (bone morphogenetic protein 4)
- BRAF (B-Raf proto-oncogene, serine/threonine kinase)
- CARTPT (CART prepropeptide)
- CDK1 (cyclin dependent kinase 1)
- CRK (CRK proto-oncogene, adaptor protein)
- CRKL (CRK like proto-oncogene, adaptor protein)
- EGF (epidermal growth factor)
- EGFR (epidermal growth factor receptor)
- EIF2AK2 (eukaryotic translation initiation factor 2 alpha kinase 2)
- ERCC6 (ERCC excision repair 6, chromatin remodeling factor)
- F2R (coagulation factor II thrombin receptor)
- FRS2 (fibroblast growth factor receptor substrate 2)
- GADD45B (growth arrest and DNA damage inducible beta)
- GADD45G (growth arrest and DNA damage inducible gamma)
- GNAI2 (G protein subunit alpha i2)
- GRM1 (glutamate metabotropic receptor 1)
- HRAS (HRas proto-oncogene, GTPase)
- JAK2 (Janus kinase 2)
- KIDINS220 (kinase D interacting substrate 220)
- KISS1R (KISS1 receptor)
- KRAS (KRas proto-oncogene, GTPase)
- LAMTOR2 (late endosomal/lysosomal adaptor, MAPK and MTOR activator 2)
- LRRK2 (leucine rich repeat kinase 2)
- MAP2K1 (mitogen-activated protein kinase kinase 1)
- MAP2K2 (mitogen-activated protein kinase kinase 2)
- MAP3K1 (mitogen-activated protein kinase kinase kinase 1)
- MAP3K10 (mitogen-activated protein kinase kinase kinase 10)
- MAP3K11 (mitogen-activated protein kinase kinase kinase 11)
- MAP3K12 (mitogen-activated protein kinase kinase kinase 12)
- MAP3K13 (mitogen-activated protein kinase kinase kinase 13)
- MAP3K14 (mitogen-activated protein kinase kinase kinase 14)
- MAP3K15 (mitogen-activated protein kinase kinase kinase 15)
- MAP3K19 (mitogen-activated protein kinase kinase kinase 19)
- MAP3K2 (mitogen-activated protein kinase kinase kinase 2)
- MAP3K20 (mitogen-activated protein kinase kinase kinase 20)
- MAP3K21 (mitogen-activated protein kinase kinase kinase 21)
- MAP3K3 (mitogen-activated protein kinase kinase kinase 3)
- MAP3K4 (mitogen-activated protein kinase kinase kinase 4)
- MAP3K5 (mitogen-activated protein kinase kinase kinase 5)
- MAP3K6 (mitogen-activated protein kinase kinase kinase 6)
- MAP3K7 (mitogen-activated protein kinase kinase kinase 7)
- MAP3K8 (mitogen-activated protein kinase kinase kinase 8)
- MAP3K9 (mitogen-activated protein kinase kinase kinase 9)
- MAPK1 (mitogen-activated protein kinase 1)
- MAPK3 (mitogen-activated protein kinase 3)
- MOS (MOS proto-oncogene, serine/threonine kinase)
- NGF (nerve growth factor)
- NRAS (NRAS proto-oncogene, GTPase)
- NRK (Nik related kinase)
- NTRK1 (neurotrophic receptor tyrosine kinase 1)
- PLCG1 (phospholipase C gamma 1)
- PSEN1 (presenilin 1)
- RAF1 (Raf-1 proto-oncogene, serine/threonine kinase)
- RAP1A (RAP1A, member of RAS oncogene family)
- RAPGEF1 (Rap guanine nucleotide exchange factor 1)
- TAOK1 (TAO kinase 1)
- TAOK2 (TAO kinase 2)
- TAOK3 (TAO kinase 3)
- TGFBR1 (transforming growth factor beta receptor 1)
- TNIK (TRAF2 and NCK interacting kinase)
- YWHAB (tyrosine 3-monooxygenase/tryptophan 5-monooxygenase activation protein beta)

Gene list: activation of mapkk activity
The initiation of the activity of the inactive enzyme MAP kinase kinase (MAPKK). (Gene Ontology, GO_0000186)
Link: http://amigo.geneontology.org/amigo/term/GO:0000186
